Gene list: regulation of microtubule polymerization or depolymerization (GO:0031110)
Species: Drosophila melanogaster
Database: FlyEnrichr library GO Biological Process 2018
Set type: genes annotated to a Gene Ontology biological process

Genes (9):
- atl (atlastin)
- CG2955 (uncharacterized protein)
- CG32371 (uncharacterized protein)
- Mst27D (Male specific transcript 27D)
- CG18190 (uncharacterized protein)
- futsch (futsch)
- Fign (Fidgetin)
- Eb1 (Eb1)
- CG15306 (uncharacterized protein)
